Organism: Rattus norvegicus
Source: Rat Genome Database, Mammalian Phenotype annotations

Genes whose perturbation gives this phenotype (1):
- Cckar (cholecystokinin A receptor): PMID:15178543

Phenotype: abnormal body temperature homeostasis
any anomaly in the process in which an organism modulates or maintains its internal body temperature
Identifier: MP:0001777
Synonyms: abnormal body temperature regulation; abnormal temperature regulation; abnormal thermoregulation
Parent terms: is a abnormal homeostasis
